Organism: Caenorhabditis elegans
Source: WormEnrichr library Phenotypes WormBase 2018
Set type: genes associated with a phenotype

Genes (92):
- abt-2 (ABC transporter domain-containing protein)
- air-2 (Aurora/IPL1-related protein kinase 2)
- apx-1 (Anterior pharynx in excess protein 1;Delta-like protein;EGF-like domain-containing protein)
- arg-1 (Delta-like protein)
- btb-19 (BTB domain-containing protein)
- cacn-1 (Splicing factor Cactin)
- CE7X_3.2 (pseudo)
- cfim-2 (Cleavage and polyadenylation specificity factor subunit 6;RRM domain-containing protein)
- cki-1 (Cyclin-dependent kinase inhibitor 1)
- cus-2 (17S U2 SnRNP complex component HTATSF1)
- cyn-15 (peptidylprolyl isomerase)
- cyn-4 (Peptidyl-prolyl cis-trans isomerase 4)
- D1046.18 (uncharacterized protein)
- ddx-15 (Pre-mRNA-splicing factor ATP-dependent RNA helicase ddx-15;RNA helicase)
- ddx-23 (putative ATP-dependent RNA helicase DDX23)
- dhc-1 (Dynein heavy chain, cytoplasmic)
- dlc-1 (Dynein light chain 1, cytoplasmic)
- dnj-22 (J domain-containing protein)
- dsl-1 (Delta-like protein dsl-1)
- dsl-2 (Delta-like protein)
- dsl-3 (Delta-like protein)
- dsl-4 (Delta-like protein)
- dsl-5 (Delta-like protein)
- dsl-6 (Delta-like protein)
- dsl-7 (Delta-like protein)
- dxbp-1 (DNA/RNA-binding protein Kin17 WH-like domain-containing protein)
- eif-4A3 (RNA helicase)
- F37C12.14 (Ovule protein)
- fog-1 (RRM domain-containing protein)
- fog-3 (Anti-proliferative protein domain-containing protein)
- gld-1 (Female germline-specific tumor suppressor gld-1)
- gld-2 (Poly(A) RNA polymerase gld-2;polynucleotide adenylyltransferase)
- gld-3 (Defective in germ line development protein 3)
- glp-1 (glp-1/Notch intracellular domain)
- gut-2 (U6 snRNA-associated Sm-like protein LSm2)
- hlh-12 (Helix-loop-helix protein hlh-12)
- hrpu-1 (B30.2/SPRY domain-containing protein)
- isy-1 (Protein isy-1)
- K01G5.10 (Haloacid dehalogenase-like hydrolase domain-containing protein 3)
- K09E4.1 (Protein kinase domain-containing protein)
- lag-2 (Protein lag-2)
- lsm-5 (U6 snRNA-associated Sm-like protein LSm5)
- lsm-7 (U6 snRNA-associated Sm-like protein LSm7)
- mdf-1 (uncharacterized protein)
- mdf-2 (HORMA domain-containing protein;Mitotic spindle assembly checkpoint protein MAD2A)
- mett-10 (U6 small nuclear RNA (adenine-(43)-N(6))-methyltransferase)
- mog-1 (putative pre-mRNA-splicing factor ATP-dependent RNA helicase mog-1)
- mog-3 (Pre-mRNA-splicing factor CWC25 homolog)
- mog-4 (putative pre-mRNA-splicing factor ATP-dependent RNA helicase mog-4)
- mog-5 (putative pre-mRNA-splicing factor ATP-dependent RNA helicase mog-5)
- mog-7 (GCF C-terminal domain-containing protein)
- mtr-4 (mRNA transport homolog 4)
- ncbp-2 (Nuclear cap-binding protein subunit 2)
- pro-1 (Pre-rRNA-processing protein pro-1)
- prp-17 (Pre-mRNA-processing factor 17)
- prp-18 (Pre-mRNA-splicing factor 18)
- prp-21 (uncharacterized protein)
- prp-31 (U4/U6 small nuclear ribonucleoprotein Prp31)
- prp-4 (Pre-mRNA processing factor 4 (PRP4)-like domain-containing protein)
- prp-9 (Matrin-type domain-containing protein)
- puf-8 (PUM-HD domain-containing protein)
- rab-18 (Ras-related protein Rab-18)
- rbm-22 (Pre-mRNA-splicing factor RBM22)
- rbmx-2 (RRM domain-containing protein)
- rnf-113 (putative E3 ubiquitin-protein ligase rnf113)
- rnp-2 (RRM domain-containing protein)
- rnp-5 (RRM domain-containing protein)
- rnp-6 (Poly(U)-binding-splicing factor rnp-6)
- rsp-4 (putative splicing factor, arginine/serine-rich 4)
- sap-49 (Splicing factor 3B subunit 4)
- sel-8 (Protein lag-3)
- ser-3 (G-protein coupled receptors family 1 profile domain-containing protein)
- sfa-1 (Branchpoint-bridging protein)
- sftb-1 (Splicing factor 3B subunit 1 domain-containing protein)
- sluh-7 (Pre-mRNA-splicing factor SLU7)
- smr-1 (Tudor domain-containing protein)
- snrp-200 (U5 small nuclear ribonucleoprotein 200 kDa helicase)
- snu-23 (Putative zinc finger matrin-type protein snu-23)
- snu-66 (SNU66/SART1 family protein)
- spp-10 (Saposin B-type domain-containing protein)
- srz-80 (pseudo)
- stip-1 (Septin and tuftelin-interacting protein 1 homolog;Tuftelin interacting protein N-terminal domain-containing protein)
- syf-2 (Pre-mRNA-splicing factor syf-2)
- T23G11.10 (uncharacterized protein)
- tcer-1 (Transcription elongation regulator 1;WW domain-containing protein)
- teg-4 (Splicing factor 3B subunit 3)
- uaf-1 (Splicing factor U2AF 65 kDa subunit)
- usp-48 (Ubiquitin carboxyl-terminal hydrolase usp-48)
- vbh-1 (RNA helicase)
- Y18H1A.9 (Zinc carboxypeptidase A 1)
- Y65B4A.8 (Cytidyltransferase-like domain-containing protein)
- yju-2 (Splicing factor YJU2)

Set: tumorous germline WBPhenotype:0001038
